Loratadine
Homo sapiens, Enrichr library MAGMA Drugs and Diseases

Set type: genes mapped to variants associated with a trait
Resource: https://github.com/nybell/drugsets/tree/main/DATA/GENESETS

Genes (16):
AR, CCL17, CYP2C19, CYP2C9, CYP2D6, CYP3A5, GMNN, HIF1A, HRH1, KCNA5, MAPK1, MPO, NPSR1, SLC6A15, TAC1, TSHR
